# GOBP_NUCLEAR_HISTONE_MRNA_CATABOLIC_PROCESS

Organism: Homo sapiens
Source: MSigDB 2026.2.Hs, GO biological process

nuclear histone mRNA catabolic process

Members (12):
- CPSF2 (cleavage and polyadenylation specific factor 2)
- CPSF3 (cleavage and polyadenylation specific factor 3)
- CSTF2 (cleavage stimulation factor subunit 2)
- LSM10 (LSM10, U7 small nuclear RNA associated)
- LSM11 (LSM11, U7 small nuclear RNA associated)
- SNRPB (small nuclear ribonucleoprotein polypeptides B and B1)
- SNRPD3 (small nuclear ribonucleoprotein D3 polypeptide)
- SNRPE (small nuclear ribonucleoprotein polypeptide E)
- SNRPF (small nuclear ribonucleoprotein polypeptide F)
- SNRPG (small nuclear ribonucleoprotein polypeptide G)
- SSB (small RNA binding exonuclease protection factor La)
- SYMPK (symplekin scaffold protein)

Exact source: GO:0071045
